Organism: Homo sapiens
Source: Gene Ontology annotations
Aspect: molecular function
Evidence codes: IBA biological aspect of ancestor; IDA direct assay; IEA electronic annotation

Genes annotated directly (5):
- ATP13A2 (ATPase cation transporting 13A2): enables, IDA PMID:31996848; IBA
- ATP13A3 (ATPase 13A3): enables, IBA
- ATP13A4 (ATPase 13A4): enables, IBA
- ATP13A5 (ATPase 13A5): enables, IBA
- SLC45A4 (solute carrier family 45 member 4): enables, IDA (part of behavioral response to pain; occurs in plasma membrane) PMID:40836097; IEA

Further genes annotated to more specific terms (6):
- SLC18B1 (solute carrier family 18 member B1)
- SLC22A1 (solute carrier family 22 member 1)
- SLC22A16 (solute carrier family 22 member 16)
- SLC22A2 (solute carrier family 22 member 2)
- SLC22A3 (solute carrier family 22 member 3)
- SLC47A1 (solute carrier family 47 member 1)

GO term: polyamine transmembrane transporter activity
Enables the transfer of polyamines, organic compounds containing two or more amino groups, from one side of a membrane to the other.
Identifier: GO:0015203
Parent terms: is a transmembrane transporter activity
Child terms with annotated genes: spermine transmembrane transporter activity (1); polyamine:proton antiporter activity (1); ABC-type polyamine transporter activity (3); putrescine transmembrane transporter activity (6); spermidine transmembrane transporter activity (5)
